Organism: Homo sapiens
Source: Probes & Drugs

Targets (38):
- ADORA3 (adenosine A3 receptor): biochemical pActivity 5.24
- ADRA1A (adrenoceptor alpha 1A): cellular pActivity 4.92
- ADRA2A (adrenoceptor alpha 2A): cellular pActivity 5.0
- ADRA2B (adrenoceptor alpha 2B): biochemical pActivity 5.09
- ADRA2C (adrenoceptor alpha 2C): biochemical pActivity 5.8
- ADRB1 (adrenoceptor beta 1): biochemical pActivity 5.0
- AR (androgen receptor): biochemical pActivity 4.64
- AVPR2 (arginine vasopressin receptor 2): biochemical pActivity 4.82
- CHRM1 (cholinergic receptor muscarinic 1): biochemical pActivity 4.96
- CHRM2 (cholinergic receptor muscarinic 2): cellular pActivity 4.82
- CHRM3 (cholinergic receptor muscarinic 3): biochemical pActivity 4.96
- CNR2 (cannabinoid receptor 2): inverse agonist
- DRD2 (dopamine receptor D2): biochemical pActivity 5.07
- DRD3 (dopamine receptor D3): biochemical pActivity 5.66
- ESR1 (estrogen receptor 1): negative modulator, agonist, antagonist, partial agonist; biochemical pActivity 8.51; cellular pActivity 8.46
- ESR2 (estrogen receptor 2): modulator; biochemical pActivity 8.64; cellular pActivity 10.0; drug target
- F: modulator
- GHSR (growth hormone secretagogue receptor): biochemical pActivity 5.28
- HRH1 (histamine receptor H1): biochemical pActivity 4.7
- HRH3 (histamine receptor H3): biochemical pActivity 6.0
- HTR2A (5-hydroxytryptamine receptor 2A): cellular pActivity 4.92
- HTR2B (5-hydroxytryptamine receptor 2B): biochemical pActivity 6.57; cellular pActivity 5.02
- HTR2C (5-hydroxytryptamine receptor 2C): biochemical pActivity 5.28
- KCNH2 (potassium voltage-gated channel subfamily H member 2): biochemical pActivity 6.14
- MC3R (melanocortin 3 receptor): biochemical pActivity 4.96
- MLNR (motilin receptor): biochemical pActivity 5.54
- NPY1R (neuropeptide Y receptor Y1): biochemical pActivity 4.6
- NR1I2 (nuclear receptor subfamily 1 group I member 2): biochemical pActivity 5.8
- NR3C1 (nuclear receptor subfamily 3 group C member 1): biochemical pActivity 5.03
- OPRD1 (opioid receptor delta 1): biochemical pActivity 5.14
- OPRK1 (opioid receptor kappa 1): biochemical pActivity 7.07
- PDE4D (phosphodiesterase 4D): biochemical pActivity 4.82
- PPARG (peroxisome proliferator activated receptor gamma): biochemical pActivity 4.75
- PTGS1 (prostaglandin-endoperoxide synthase 1): biochemical pActivity 5.3
- PTGS2 (prostaglandin-endoperoxide synthase 2): biochemical pActivity 4.77
- SLC6A2 (solute carrier family 6 member 2): biochemical pActivity 5.7
- SLC6A3 (solute carrier family 6 member 3): biochemical pActivity 6.93
- SLC6A4 (solute carrier family 6 member 4): biochemical pActivity 5.8

Compound: lasofoxifene
